microRNA set: regulation of heart contraction (GO:0008016)
Species: Homo sapiens
Database: miEAA, GO Annotations indirect mature

microRNAs (184):
hsa-let-7a-3p, hsa-let-7a-5p, hsa-let-7b-3p, hsa-let-7b-5p, hsa-let-7e-5p, hsa-let-7f-1-3p, hsa-let-7f-2-3p, hsa-miR-1-3p, hsa-miR-103a-3p, hsa-miR-107, hsa-miR-10b-5p, hsa-miR-1179, hsa-miR-1185-1-3p, hsa-miR-1185-2-3p, hsa-miR-1185-5p, hsa-miR-1225-3p, hsa-miR-1226-5p, hsa-miR-1237-5p, hsa-miR-124-3p, hsa-miR-124-5p, hsa-miR-1253, hsa-miR-1268a, hsa-miR-1268b, hsa-miR-1295b-5p, hsa-miR-132-3p,
hsa-miR-133a-3p, hsa-miR-138-5p, hsa-miR-145-3p, hsa-miR-148b-3p, hsa-miR-155-3p, hsa-miR-15a-5p, hsa-miR-15b-5p, hsa-miR-16-5p, hsa-miR-181a-5p, hsa-miR-1825, hsa-miR-185-5p, hsa-miR-187-5p, hsa-miR-188-5p, hsa-miR-1912-3p, hsa-miR-1915-3p, hsa-miR-192-3p, hsa-miR-195-5p, hsa-miR-203a-3p, hsa-miR-204-5p, hsa-miR-21-5p, hsa-miR-211-5p, hsa-miR-2110, hsa-miR-25-5p, hsa-miR-26b-5p, hsa-miR-27a-3p,
hsa-miR-27b-3p, hsa-miR-30c-5p, hsa-miR-3144-5p, hsa-miR-3171, hsa-miR-3174, hsa-miR-3178, hsa-miR-3179, hsa-miR-3180, hsa-miR-3180-3p, hsa-miR-3191-3p, hsa-miR-3194-5p, hsa-miR-3196, hsa-miR-3202, hsa-miR-324-5p, hsa-miR-329-3p, hsa-miR-329-5p, hsa-miR-331-3p, hsa-miR-335-5p, hsa-miR-34a-5p, hsa-miR-3605-5p, hsa-miR-361-3p, hsa-miR-3616-3p, hsa-miR-362-3p, hsa-miR-3665, hsa-miR-3679-3p,
hsa-miR-3679-5p, hsa-miR-3685, hsa-miR-375-3p, hsa-miR-383-5p, hsa-miR-3937, hsa-miR-3941, hsa-miR-3960, hsa-miR-412-3p, hsa-miR-424-5p, hsa-miR-425-5p, hsa-miR-4251, hsa-miR-4271, hsa-miR-4275, hsa-miR-4292, hsa-miR-4310, hsa-miR-4446-5p, hsa-miR-4464, hsa-miR-4467, hsa-miR-4480, hsa-miR-4485-5p, hsa-miR-4488, hsa-miR-4511, hsa-miR-4530, hsa-miR-4652-5p, hsa-miR-4667-5p,
hsa-miR-4676-5p, hsa-miR-4697-5p, hsa-miR-4700-5p, hsa-miR-4710, hsa-miR-4712-5p, hsa-miR-4717-3p, hsa-miR-4721, hsa-miR-4722-3p, hsa-miR-4725-3p, hsa-miR-4747-5p, hsa-miR-4748, hsa-miR-4755-5p, hsa-miR-4786-3p, hsa-miR-4789-3p, hsa-miR-4789-5p, hsa-miR-484, hsa-miR-497-5p, hsa-miR-5006-3p, hsa-miR-5189-3p, hsa-miR-5196-5p, hsa-miR-541-3p, hsa-miR-542-3p, hsa-miR-548aa, hsa-miR-548ac, hsa-miR-548ap-3p,
hsa-miR-548bb-3p, hsa-miR-548d-3p, hsa-miR-548e-5p, hsa-miR-548h-3p, hsa-miR-548t-3p, hsa-miR-548z, hsa-miR-5580-3p, hsa-miR-5689, hsa-miR-5694, hsa-miR-575, hsa-miR-603, hsa-miR-6071, hsa-miR-615-3p, hsa-miR-624-3p, hsa-miR-642a-3p, hsa-miR-642a-5p, hsa-miR-642b-3p, hsa-miR-654-5p, hsa-miR-658, hsa-miR-6727-3p, hsa-miR-6752-3p, hsa-miR-6754-3p, hsa-miR-6761-3p, hsa-miR-6764-5p, hsa-miR-6770-5p,
hsa-miR-6780b-5p, hsa-miR-6786-5p, hsa-miR-6791-5p, hsa-miR-6801-3p, hsa-miR-6802-3p, hsa-miR-6805-5p, hsa-miR-6810-3p, hsa-miR-6810-5p, hsa-miR-6816-3p, hsa-miR-6816-5p, hsa-miR-6825-3p, hsa-miR-6826-3p, hsa-miR-6828-3p, hsa-miR-6831-3p, hsa-miR-6832-3p, hsa-miR-6838-5p, hsa-miR-6850-3p, hsa-miR-6852-5p, hsa-miR-6853-5p, hsa-miR-6858-3p, hsa-miR-6866-3p, hsa-miR-6880-5p, hsa-miR-7-5p, hsa-miR-7157-5p, hsa-miR-744-5p,
hsa-miR-770-5p, hsa-miR-8064, hsa-miR-8072, hsa-miR-8089, hsa-miR-8485, hsa-miR-892a, hsa-miR-95-3p, hsa-miR-98-3p, hsa-miR-98-5p
